telson
Homo sapiens, Harmonizome dataset TISSUES Text-mining Tissue Protein Expression Evidence Scores

The terminal segment of the body of an arthropod or segmented worm; especially: that of a crustacean forming the middle lobe of the tail. (BRENDA Tissue and Enzyme Source Ontology, BTO_0001353)

Set type: tissue
Association: protein-tissue associations from automated text-mining of biomedical literature
Measurement: association by text-mining

Genes (21):
- KRT78 (keratin 78)
- PARG (poly(ADP-ribose) glycohydrolase)
- KCNQ3 (potassium voltage-gated channel subfamily Q member 3)
- KCNQ4 (potassium voltage-gated channel subfamily Q member 4)
- MOGS (mannosyl-oligosaccharide glucosidase)
- KCNH2 (potassium voltage-gated channel subfamily H member 2)
- MX2 (MX dynamin like GTPase 2)
- KCNQ2 (potassium voltage-gated channel subfamily Q member 2)
- KCNE1 (potassium voltage-gated channel subfamily E regulatory subunit 1)
- HOXA9 (homeobox A9)
- KCNQ1 (potassium voltage-gated channel subfamily Q member 1)
- MX1 (MX dynamin like GTPase 1)
- ALOX5 (arachidonate 5-lipoxygenase)
- TTN (titin)
- MYLK (myosin light chain kinase)
- PIK3C2A (phosphatidylinositol-4-phosphate 3-kinase catalytic subunit type 2 alpha)
- PTCH1 (patched 1)
- ALPP (alkaline phosphatase, placental)
- CALM3 (calmodulin 3)
- CALM2 (calmodulin 2)
- CALM1 (calmodulin 1)
